Organism: Mus musculus
Source: Enrichr library TRANSFAC and JASPAR PWMs
Set type: genes with a predicted binding motif of a transcription factor near the promoter
Resource: http://jaspar.genereg.net/html/DOWNLOAD/

Genes (139):
- Mir297c (microRNA 297c)
- Rps4l (ribosomal protein S4-like)
- Samd4 (sterile alpha motif domain containing 4)
- Slitrk2 (SLIT and NTRK-like family, member 2)
- Ipo8 (importin 8)
- Snord116l2 (small nucleolar RNA, C/D box 116-like 2)
- Ncald (neurocalcin delta)
- Dand5 (DAN domain family member 5, BMP antagonist)
- Zfp830 (zinc finger protein 830)
- Akr1a1 (aldo-keto reductase family 1, member A1)
- Ccdc9 (coiled-coil domain containing 9)
- D8Ertd738e (DNA segment, Chr 8, ERATO Doi 738, expressed)
- Myrip (myosin VIIA and Rab interacting protein)
- Fthl17c (ferritin, heavy polypeptide-like 17, member C)
- Arf1 (ARF GTPase 1)
- Nup43 (nucleoporin 43)
- Tshz2 (teashirt zinc finger family member 2)
- Tead1 (TEA domain family member 1)
- Capn3 (calpain 3)
- Sptbn4 (spectrin beta, non-erythrocytic 4)
- Prim2 (DNA primase, p58 subunit)
- Pde2a (phosphodiesterase 2A, cGMP-stimulated)
- Fam168a (family with sequence similarity 168, member A)
- Pikfyve (phosphoinositide kinase, FYVE type zinc finger containing)
- Uap1l1 (UDP-N-acetylglucosamine pyrophosphorylase 1 like 1)
- Myl2 (myosin, light polypeptide 2, regulatory, cardiac, slow)
- Cym (chymosin)
- Fxyd4 (FXYD domain-containing ion transport regulator 4)
- Abca15 (ATP-binding cassette, sub-family A member 15)
- Slc35f6 (solute carrier family 35, member F6)
- Cimip1 (ciliary microtubule inner protein 1)
- 4930526I15Rik (RIKEN cDNA 4930526I15 gene)
- Chrm4 (cholinergic receptor, muscarinic 4)
- Anxa3 (annexin A3)
- 1110034A24RIK
- Smg9 (SMG9 nonsense mediated mRNA decay factor)
- Mettl28 (methyltransferase like 28)
- Rrm2b (ribonucleotide reductase M2 B (TP53 inducible))
- Trim39 (tripartite motif-containing 39)
- Atp6v0a2 (ATPase, H+ transporting, lysosomal V0 subunit A2)
- Tnnt3 (troponin T3, skeletal, fast)
- Socs7 (suppressor of cytokine signaling 7)
- Mettl13 (methyltransferase 13, eEF1A lysine and N-terminal methyltransferase)
- Lsm6 (LSM6 homolog, U6 small nuclear RNA and mRNA degradation associated)
- Ren2 (renin 2 tandem duplication of Ren1)
- Rhbdd2 (rhomboid domain containing 2)
- Lrriq4 (leucine-rich repeats and IQ motif containing 4)
- Tmc8 (transmembrane channel-like gene family 8)
- Mfn1 (mitofusin 1)
- Prss35 (serine protease 35)
- Cbx3 (chromobox 3)
- Pus1 (pseudouridine synthase 1)
- Bltp2 (bridge-like lipid transfer protein family member 2)
- Pum2 (pumilio RNA-binding family member 2)
- Pianp (PILR alpha associated neural protein)
- Fhip2a (FHF complex subunit HOOK interacting protein 2A)
- Tmem178b (transmembrane protein 178B)
- Nmnat3 (nicotinamide nucleotide adenylyltransferase 3)
- Or4f15 (olfactory receptor family 4 subfamily F member 15)
- Mmp23 (matrix metallopeptidase 23)
- Ppp1r2-ps3 (protein phosphatase 1, regulatory (inhibitor) subunit 2, pseudogene 3)
- Otop3 (otopetrin 3)
- Supt7l (SPT7-like, STAGA complex gamma subunit)
- Impg1 (interphotoreceptor matrix proteoglycan 1)
- Zfp536 (zinc finger protein 536)
- Gramd1a (GRAM domain containing 1A)
- Dusp23 (dual specificity phosphatase 23)
- Plcd4 (phospholipase C, delta 4)
- Vamp7 (vesicle-associated membrane protein 7)
- Numb (NUMB endocytic adaptor protein)
- Sars2 (seryl-aminoacyl-tRNA synthetase 2)
- Pard6g (par-6 family cell polarity regulator gamma)
- Snord33 (small nucleolar RNA, C/D box 33)
- Ccnjl (cyclin J-like)
- Pdia2 (protein disulfide isomerase associated 2)
- LOC100302626
- Slc22a12 (solute carrier family 22 (organic anion/cation transporter), member 12)
- Ahcyl2 (S-adenosylhomocysteine hydrolase-like 2)
- Aldh1l1 (aldehyde dehydrogenase 1 family, member L1)
- Tmem59l (transmembrane protein 59-like)
- Nedd4l (neural precursor cell expressed, developmentally down-regulated gene 4-like)
- Mir297a-3 (microRNA 297a-3)
- Ltbp4 (latent transforming growth factor beta binding protein 4)
- Speer2 (spermatogenesis associated glutamate (E)-rich protein 2)
- Nos1ap (nitric oxide synthase 1 (neuronal) adaptor protein)
- H2ac8 (H2A clustered histone 8)
- Nmb (neuromedin B)
- Atcay (ATCAY kinesin light chain interacting caytaxin)
- Zfp1004 (zinc finger protein 1004)
- Kmt2a (lysine (K)-specific methyltransferase 2A)
- Myl10 (myosin, light chain 10, regulatory)
- Nup62 (nucleoporin 62)
- Srf (serum response factor)
- Myh11 (myosin, heavy polypeptide 11, smooth muscle)
- Pnn (pinin)
- Prex1 (phosphatidylinositol-3,4,5-trisphosphate-dependent Rac exchange factor 1)
- Fam193b (family with sequence similarity 193, member B)
- Morc4 (microrchidia 4)
- Rph3al (rabphilin 3A-like (without C2 domains))
- Pcyox1 (prenylcysteine oxidase 1)
- Ccl28 (C-C motif chemokine ligand 28)
- Pink1 (PTEN induced putative kinase 1)
- Tgm1 (transglutaminase 1, K polypeptide)
- Snord116l1 (small nucleolar RNA, C/D box 116-like 1)
- Gpkow (G patch domain and KOW motifs)
- Ikzf4 (IKAROS family zinc finger 4)
- BC056474
- Dynap (dynactin associated protein)
- AI987944 (expressed sequence AI987944)
- Snord116 (small nucleolar RNA, C/D box 116 cluster)
- Dera (deoxyribose-phosphate aldolase)
- Zbtb14 (zinc finger and BTB domain containing 14)
- Rad50 (RAD50 double strand break repair protein)
- Helb (helicase (DNA) B)
- Gpr142 (G protein-coupled receptor 142)
- Tbce (tubulin-specific chaperone E)
- Galr1 (galanin receptor 1)
- Rarres2 (retinoic acid receptor responder (tazarotene induced) 2)
- Dusp3 (dual specificity phosphatase 3 (vaccinia virus phosphatase VH1-related))
- Sap130 (Sin3A associated protein 130)
- Cntnap1 (contactin associated protein-like 1)
- Srfbp1 (serum response factor binding protein 1)
- Dgkz (diacylglycerol kinase zeta)
- Gm11978 (predicted gene 11978)
- Rn4.5s (4.5S RNA)
- Cfap58 (cilia and flagella associated protein 58)
- C2cd5 (C2 calcium-dependent domain containing 5)
- Asprv1 (aspartic peptidase, retroviral-like 1)
- Slc49a4 (solute carrier family 49 member 4)
- Mup4 (major urinary protein 4)
- 2510039O18Rik (RIKEN cDNA 2510039O18 gene)
- Zfp239 (zinc finger protein 239)
- Eya4 (EYA transcriptional coactivator and phosphatase 4)
- Dnmt1 (DNA methyltransferase 1)
- Ap3m2 (adaptor-related protein complex 3, mu 2 subunit)
- Ccnj (cyclin J)
- Plin3 (perilipin 3)
- Mir337 (microRNA 337)
- Mucl2 (mucin-like 2)

Set: Arnt (mouse)
